Organism: Homo sapiens
Source: Harmonizome dataset HuGE Navigator Gene-Phenotype Associations
Set type: phenotype
Association: gene-phenotype associations by automated GWAS curation
Measurement: genetic association by text-mining

Genes (37):
AURKA, BARD1, BCL2, BRAF, BRCA1, BRCA2, CD1A, CDK6, CDKN2A, CDKN2B, CHEK2, COMT, CYP17A1, CYP19A1, EGFR, F5, GFRA1, GFRA2, GFRA3, HRAS, IDH1, KRAS, MLH1, MSH2, MTHFR,
NRAS, PALB2, PIK3CA, RASA1, RET, SDHB, SDHC, SDHD, SERPINE1, STAT1, STK11, TP53

Gene list: Carcinoma, Medullary
